Organism: Homo sapiens
Source: Human Phenotype Ontology gene annotations

Genes with this phenotype in their diseases (11):
- MSX1 (msh homeobox 1): Cleft lip and alveolus (ORPHA:141291, very frequent)
- KMT2D (lysine methyltransferase 2D): Kabuki syndrome (ORPHA:2322, occasional)
- NECTIN1 (nectin cell adhesion molecule 1): Cleft lip and alveolus (ORPHA:141291, very frequent)
- KDM6A (lysine demethylase 6A): Kabuki syndrome (ORPHA:2322, occasional)
- SIX1 (SIX homeobox 1): Branchiootic syndrome (ORPHA:52429, occasional)
- TP63 (tumor protein p63): Cleft lip and alveolus (ORPHA:141291, very frequent); Ankyloblepharon filiforme adnatum-cleft palate syndrome (ORPHA:1072, occasional)
- EYA1 (EYA transcriptional coactivator and phosphatase 1): Branchiootic syndrome (ORPHA:52429, occasional)
- GRHL3 (grainyhead like transcription factor 3): van der Woude syndrome 2 (OMIM:606713, 14/27); Van der Woude syndrome (ORPHA:888, very frequent)
- SMO (smoothened, frizzled class receptor): Curry-Jones syndrome (OMIM:601707, 2/10)
- IRF6 (interferon regulatory factor 6): Autosomal dominant popliteal pterygium syndrome (ORPHA:1300, frequent); Cleft lip and alveolus (ORPHA:141291, very frequent); Van der Woude syndrome (ORPHA:888, very frequent)
- OFD1 (OFD1 centriole and centriolar satellite protein): Orofaciodigital syndrome type 1 (ORPHA:2750, occasional)

Further genes annotated to more specific terms (2):
- TFAP2A (transcription factor AP-2 alpha)
- RIPK4 (receptor interacting serine/threonine kinase 4)

Phenotype: Lip pit
A depression located on a lip.
Identifier: HP:0100267
Parent terms: is a Abnormal lip morphology; is a Skin pit
Child terms with annotated genes: Commissural lip pit (2); Paramedian lip pit (4)
